Organism: Homo sapiens
Source: Probes & Drugs

Targets (6):
- ALDH1A1 (aldehyde dehydrogenase 1 family member A1): biochemical pActivity 4.35
- TSHR (thyroid stimulating hormone receptor): biochemical pActivity 4.5
- TGR: biochemical pActivity 4.05
- AMPC: biochemical pActivity 4.55
- FFP: biochemical pActivity 4.4
- NPSR1 (neuropeptide S receptor 1): biochemical pActivity 5.0

Compound: WAY-625242
